microRNA: hsa-miR-141-3p
Species: Homo sapiens
Database: DIANA-TarBase v9

Genes raised by the microRNA, by Western Blot (1):
- BAX (BCL2 associated X, apoptosis regulator)

Targets supported by CLASH (3):
LDLR NUP85 NQO1

Targets supported by CLASH, HITS-CLIP (4):
CCDC117, NPEPPS, PRKDC, ZBTB10

Targets supported by CLASH, HITS-CLIP, PAR-CLIP, Western Blot, qCLASH (1):
- E2F3 (E2F transcription factor 3)

Targets supported by CLASH, HITS-CLIP, PAR-CLIP, qCLASH (1):
- EPHA2 (EPH receptor A2)

Targets supported by CLASH, HITS-CLIP, qCLASH (7):
TRMT112, PPT1, RASA2, SEH1L, ETNK1, SLC38A2, SETD1B

Targets supported by CLASH, qCLASH (2):
DCBLD2 MTDH

Targets supported by Chimeric fragments (2):
- RNF167 (ring finger protein 167)
- TSLIG3B (tRNA splicing ligase complex subunit 3B)

Targets supported by Chimeric fragments, HITS-CLIP (2):
CSDE1, PTP4A1

Targets supported by HITS-CLIP (1280):
ABCB6, ABCC10, ABCC4, ABHD18, ABL2, ABRAXAS2, ACBD6, ACO1, ACOT7, ACOX2, ACTR3, ACVR2A, ADAM12, ADAR, ADCY9, ADGRG6, ADGRL2, ADGRV1, ADISSP, ADRB1, AEBP2, AFAP1, AFDN, AFF2, AGFG1,
AGL, AGO3, AGTPBP1, AHCTF1, AHDC1, AHI1, AIG1, AKAP11, AKAP6, AKTIP, ALCAM, ALDH18A1, ALDH1A3, ALDH3B2, ALDOA, ALG2, ALG9, ALKBH5, AMD1, AMFR, AMIGO2, AMOTL1, ANAPC7, ANGEL2, ANKFY1,
ANKHD1, ANKHD1-EIF4EBP3, ANKRD10, ANKRD13C, ANKRD17, ANKRD50, ANKRD52, ANLN, ANXA1, AP1G1, AP3B1, APBB2, APC, APH1A, APLP2, APPBP2, APPL1, ARAP2, ARF3, ARHGAP17, ARHGAP21, ARHGAP23, ARHGAP32, ARHGAP35, ARHGEF12,
ARID1A, ARID5B, ARL4C, ARMC8, ARPC2, ARPC5, ASAP2, ATF2, ATF5, ATF6, ATF7, ATG2B, ATL2, ATP1A1, ATP2B1, ATP5MC1, ATP6AP2, ATP6V0A2, ATP6V0B, ATP6V1A, ATP6V1G1, ATP6V1G2-DDX39B, ATP7A, ATP9B, ATR,
ATRNL1, ATXN7, B3GAT1, B3GNT2, BAHD1, BAP1, BBX, BCKDHB, BCL2L13, BCL9, BCLAF1, BCOR, BCORL1, BDP1, BECN1, BHLHE41, BICD2, BICRAL, BIRC3, BIRC5, BIRC6, BKGD, BLMH, BLTP1, BMPR2,
BOD1L1, BPTF, BRD2, BRWD1, BRWD3, BTAF1, BTBD1, BTBD7, C17orf113, C1orf122, C21orf91, C22orf39, C2CD2L, C2CD5, C5orf24, C6orf120, C6orf141, CAB39L, CABLES1, CAD, CADPS2, CALM1, CALU, CAMK2G, CAMK4,
CAND1, CAP2, CAPRIN2, CARM1, CASP2, CBLL1, CBX2, CCDC138, CCDC47, CCDC71L, CCDC85C, CCND2, CCNL2, CCNT1, CCNY, CCSER2, CCT3, CCT8, CD200, CDC27, CDC42BPA, CDC42BPB, CDH10, CDK13, CDK17,
CDK2, CDKAL1, CDKN1A, CDV3, CDYL2, CEBPG, CELA3A, CELF1, CENPI, CENPL, CEP120, CEP15, CEP152, CEP41, CEP43, CEP57, CEP57L1, CEP85L, CEPT1, CFAP298, CFAP97, CFL2, CGGBP1, CGREF1, CHCHD3,
CHD6, CHD8, CHD9, CHN1, CHPT1, CHST9, CHSY1, CKAP5, CLASP2, CLCN5, CLIC4, CLINT1, CLSTN3, CLTCL1, CMTM4, CNBP, CNOT6, CNR1, CNTN1, COA5, COG3, COG5, COL12A1, COPB1, COPS3,
COPS7A, COQ9, CORO1C, COX15, CPB1, CPEB1, CPEB3, CPEB4, CPLANE1, CPM, CPS1, CPSF2, CPSF7, CRACD, CREBBP, CREBRF, CRYBG3, CSGALNACT2, CSNK1G1, CSNK2A1, CSTF1, CSTPP1, CTDNEP1, CTNNAL1, CTPS1,
CUEDC2, CUL2, CUL4B, CWC15, CWC25, CXCL12, CXXC1, CYBRD1, CYFIP1, CYP26B1, DCAF1, DCAF15, DCAF4, DCN, DCTN3, DCTN5, DCUN1D3, DCUN1D4, DCX, DDAH1, DDB1, DDHD2, DDX24, DDX31, DDX39B,
DDX3X, DDX5, DDX59, DDX6, DEK, DELE1, DENND4C, DENND6A, DENR, DEPDC1B, DGLUCY, DHX15, DHX40, DIABLO, DIAPH1, DICER1, DIP2A, DIP2B, DIP2C, DIXDC1, DLAT, DLG1, DLST, DMXL1, DNAJC13,
DNAJC2, DNM3, DOCK5, DOCK7, DOCK9, DOP1A, DORIP1, DPH3, DPY19L4, DPYD, DR1, DROSHA, DSCC1, DST, DTWD2, DTX3L, DYNC1LI1, DYRK2, E2F4, E2F5, EBAG9, ECHDC1, EDEM1, EDIL3, EEF1A1,
EFNA5, EFR3A, EHF, EIF3A, EIF4A3, EIF4EBP2, EIF4G1, EIF4G3, ELAC1, ELAVL1, ELAVL2, ELK3, ELMOD1, ELMOD2, ELP1, EML4, EMSY, ENC1, ENOPH1, ENOX1, ENSG00000251184, ENSG00000255330, ENSG00000255339, ENSG00000260729, ENSG00000260836,
ENSG00000264058, ENSG00000266302, ENSG00000273217, ENSG00000282034, ENSG00000282988, ENSG00000283761, ENSG00000283782, ENSG00000284820, ENSG00000285330, ENSG00000285827, ENSG00000288699, ENSG00000288914, ENSG00000289360, ENSG00000289720, ENSG00000290318, ENTPD5, EPB41L3, EPC2, EPHB1, EPM2AIP1, EPN1, ERC1, ERCC6L2, ERG, ESPN,
ESRP2, ESRRG, ESYT2, ETV1, EVI5, EXOC1, EXOC2, EXT1, EXTL2, EZH2, FAF1, FAM111A, FAM13B, FAM168B, FAM171A1, FAM171B, FAM199X, FAM8A1, FAR1, FAT1, FAT3, FAT4, FBLN1, FBXL17, FBXL19,
FBXL20, FBXO33, FBXO42, FBXW4, FBXW7, FDPS, FEM1B, FEM1C, FIGNL1, FKBP4, FKBP5, FLNB, FMR1, FN1, FNBP1L, FNBP4, FNDC3A, FOXN2, FOXO3B, FOXP1, FOXP2, FRMD4A, FRMD6, FRS2, FRYL,
FST, FUBP3, FYRD1, FYTTD1, FZD7, G2E3, G3BP2, GABPB1, GABPB2, GALNT7, GAP43, GARNL3, GART, GATA3, GDE1, GEMIN5, GFOD1, GFRA1, GGA3, GGNBP2, GLCE, GLRX2, GLS, GLT8D1, GMPS,
GNAQ, GNL1, GNPNAT1, GOLGA3, GOLGA4, GOLM2, GOSR1, GPAT4, GPM6B, GPR137, GPR137C, GPR26, GPR68, GRAMD2B, GREB1L, GRM3, GSC, GSN, GSPT1, GTF2A1, GTF2F2, GTPBP2, GTPBP4, GUCY1B1, GXYLT1,
H2AC17, H2AC7, H4C6, HADHB, HAPSTR1, HCFC2, HDAC2, HDLBP, HEATR3, HEATR5A, HEATR5B, HEATR6, HECTD4, HERC1, HEXA, HIBADH, HIPK3, HIRA, HIVEP1, HIVEP2, HLF, HMCN1, HMG20A, HMGCS1, HNRNPC,
HNRNPDL, HNRNPH2, HNRNPR, HOXC11, HPS5, HSD17B11, HSDL1, HSP90AA1, HSPA13, HSPD1, HTRA3, HTT, HUS1, HUWE1, ICE1, IDE, IFFO2, IFNAR1, IFT70A, IGF1R, IGF2BP2, IKZF2, ILF3, INPP4B, INTS13,
INTS2, INTU, IPO13, IPO9, IQCJ-SCHIP1, IQGAP1, IRF6, IRGQ, ITCH, ITFG1, ITGA6, ITGAV, JAZF1, JOSD1, KANK1, KAT6A, KAT6B, KATNAL1, KBTBD2, KDM5A, KDM5B, KDM5C, KDM6A, KHDRBS3, KIAA0232,
KIAA0408, KIAA1217, KIAA1549, KIAA1549L, KIAA1671, KIDINS220, KIF17, KIF1B, KIF1C, KIF20B, KIF21A, KIF2A, KIF5A, KLF12, KLF3, KLHDC2, KLHL15, KLHL2, KLHL20, KLHL24, KLHL7, KLHL9, KLLN, KPNA4, KRAS,
KRR1, LARP4, LBR, LCOR, LDHA, LHFPL2, LIMA1, LIMCH1, LIN52, LIN54, LMBRD2, LMLN, LMO4, LMTK2, LOC112694756, LOC128125816, LONP1, LONRF2, LPCAT1, LPIN1, LRATD2, LRRC1, LRRC42, LRRC8A, LSS,
LTAP1, LUC7L3, LY75, LY75-CD302, LYPD1, LYSMD3, LZIC, MADD, MAGT1, MANEA, MAP1B, MAP3K1, MAP3K3, MAP3K7, MAP3K9, MAP4K3, MAPK1, MAPK14, MAPK6, MAPK8, MAPRE1, MARCHF7, MARF1, MAST3, MAST4,
MATR3, MBNL1, MBTD1, MBTPS2, MCM3AP, MCM5, MCM7, MDN1, ME2, MECOM, MED12, MED13L, MED14, MEF2A, MEGF9, METTL2A, MFSD2A, MGAT4A, MIER1, MIER3, MIGA1, MIMS1, MINDY3, MMS22L, MORF4L1,
MORF4L2, MOSPD1, MOSPD2, MPHOSPH9, MPZL1, MPZL3, MRE11, MSANTD4, MSI2, MSL1, MTA2, MTCL1, MTF1, MTF2, MTHFS, MYBL1, MYCL, MYH10, MYO1B, MYO5A, MYT1L, MZT1, NAA15, NAA35, NAB1,
NAGK, NAP1L2, NAP1L4, NAPEPLD, NARS1, NBEAL1, NCAPG, NCKIPSD, NCOA2, NCOA3, NCOA6, NCOR1, NDFIP2, NEDD1, NEDD9, NEK6, NELFCD, NET1, NETO2, NEU1, NF1, NFATC3, NFIA, NFX1, NFYA,
NIPA1, NIPAL3, NIPBL, NME1, NOTCH3, NPHP3, NPHP3-ACAD11, NPTN, NRDC, NSD3, NSUN3, NUBP1, NUCKS1, NUFIP2, NUMBL, NUP155, NUP188, NUP214, NUP43, NUP50, NUP88, NUP98, NUSAP1, NXPH2, OCLN,
OGFRL1, OGT, OLFM1, OSBPL11, OSBPL1A, OSBPL6, OSBPL8, OSBPL9, OXR1, OXSR1, P2RY1, PAFAH1B1, PAIP2, PAK3, PAPSS1, PAQR3, PARD3, PARP2, PARP8, PCCA, PCDH17, PCDH19, PCDH7, PCDH8, PCDH9,
PCGF3, PCGF5, PCLO, PCNX1, PDCD1LG2, PDE4B, PDE7B, PDE8B, PDK1, PDS5B, PEBP1, PEG3, PELI1, PFKM, PGK1, PGRMC2, PHB2, PHC2, PHC3, PHLDA1, PHLPP1, PHRF1, PHYHIPL, PIGM, PIGN,
PIGV, PIGW, PIK3C3, PIK3CB, PIKFYVE, PITHD1, PITPNB, PITPNM1, PKN2, PLA2G12A, PLAUR, PLCL1, PLCXD3, PLIN3, PLXNA1, PLXNA3, PMEPA1, PNPLA6, PNRC1, POFUT2, POGLUT3, POLH, POU3F3, PPDPF, PPIL2,
PPM1D, PPM1E, PPM1F, PPM1H, PPM1L, PPP1CB, PPP1R12A, PPP2CA, PPP2CB, PPP2R1B, PPP2R3A, PPP2R5C, PPP3R1, PPP4R1, PPP4R3A, PPP6R3, PRDM10, PRDX1, PREPL, PRKAG2, PRKAR1A, PRKAR2A, PRKCI, PRKCSH, PRKD3,
PRMT1, PRMT3, PRP4K, PRPF3, PRPF38B, PRPF39, PRRC2B, PSD3, PSMB2, PSMC6, PSMD14, PSMD5, PSME4, PTBP2, PTCH1, PTGES3, PTPN14, PTPN4, PTPRD, PTPRK, PTPRO, PTX3, PUM1, PWWP2A, PXDN,
PXK, PYGO1, PYROXD2, QSER1, RAB3GAP1, RAB5A, RAB5IF, RABEP1, RABGAP1, RABL6, RAD50, RALGAPB, RALGPS1, RALGPS2, RANBP9, RAP1GDS1, RAP2C, RASA1, RASGRF2, RBBP7, RBBP9, RBL1, RBM14, RBM15, RBM22,
RBM24, RBM3, RBM33, RBM47, RBM5, RBMS1, RC3H1, RECQL, REEP1, REG1A, REL, RESF1, REV1, REV3L, RFX1, RFX7, RGS17, RHOA, RHOBTB1, RHPN2, RIC1, RMND5A, RNF114, RNF122, RNF13,
RNF145, RNF169, RNF185, RNF20, RNF213, RNF220, RNF44, RNFT1, ROCK1, RPL36A-HNRNPH2, RPRD1A, RPS6KB1, RPS8, RPSA, RRM1, RSF1, RSPRY1, RSRC2, RWDD2B, SAAL1, SACM1L, SAMTOR, SBNO1, SCAF11, SCAI,
SCAP, SCD5, SCG2, SCHIP1, SCN8A, SCOC, SCRT2, SDC2, SDR16C5, SEC11A, SEC16A, SEC23A, SEC31B, SEC61A1, SEC63, SEMA6A, SENP2, SENP5, SEPHS1, SEPTIN2, SEPTIN7, SERINC1, SESN3, SESTD1, SETX,
SF3B3, SFSWAP, SGK1, SH3BGRL, SH3BP5, SH3D19, SHANK2, SHISA2, SHISA7, SHLD2, SIDT1, SIDT2, SIPA1L2, SIX4, SKIC2, SKP2, SLAIN2, SLC16A2, SLC16A6, SLC17A6, SLC1A4, SLC20A2, SLC22A17, SLC25A13, SLC25A17,
SLC25A3, SLC25A46, SLC30A4, SLC30A9, SLC31A1, SLC35A5, SLC35B3, SLC35C1, SLC35D1, SLC35E3, SLC37A3, SLC38A9, SLC44A1, SLC49A4, SLC4A7, SLC5A3, SLC5A6, SLC66A3, SLC6A17, SLC7A1, SLC7A2, SLF1, SMAD3, SMARCA2, SMARCAD1,
SMARCE1, SMC2, SMIM13, SMIM14, SMURF1, SMYD4, SNAP91, SNRPB2, SNW1, SNX18, SNX2, SNX27, SOBP, SOCS4, SORBS2, SOX11, SOX4, SOX9, SP3, SP4, SPAG9, SPATA2, SPATA20, SPATS2, SPDL1,
SPG11, SPHKAP, SPIN4, SPOPL, SPPL2A, SPRY4, SPRYD4, SPTBN1, SPTBN2, SRBD1, SRC, SRCAP, SREK1, SRGAP1, SRGAP2, SRP9, SRSF1, SRSF7, SS18L2, STAG1, STARD7, STAT1, STAU2, STK16, STK33,
STOX1, STX16, STX2, STXBP5, SUCO, SUGT1, SULF2, SULT1C2, SUPT20H, SUPV3L1, SVIL, SYBU, SYN1, SYNE3, SYT16, SYT6, TAB3, TADA1, TANC2, TAOK1, TAPT1, TARBP1, TARDBP, TAX1BP1, TBC1D16,
TBC1D2, TBC1D2B, TBC1D4, TBK1, TBL1XR1, TBR1, TCAF1, TCAF2, TDG, TDRD1, TENT2, TENT4A, TENT4B, TENT5C, TET2, TF, TFAP2C, TGFB2, TGFBR1, TGIF2, TGIF2-RAB5IF, THADA, THBS1, THSD4, TIAL1,
TIAM1, TICRR, TIMM9, TIMMDC1, TIMP3, TJP1, TLCD4, TLCD4-RWDD3, TLE1, TLE4, TLK1, TM9SF3, TMEM121B, TMEM131, TMEM131L, TMEM135, TMEM168, TMEM248, TMEM87B, TMF1, TMOD3, TMTC3, TNC, TNFAIP3, TNFRSF25,
TNKS, TNPO1, TNRC6B, TNRC6C, TNS3, TOB1, TOP1, TOP3A, TOR1A, TOR1AIP2, TP53BP1, TPCN1, TRA2B, TRIM2, TRIM23, TRIM32, TRIM33, TRIM35, TRIO, TRIP6, TRPS1, TSHZ1, TSPAN2, TTC28, TTC9,
TTF2, TTK, TTLL7, TTPAL, TUBA1A, TUBB, TULP4, TUT4, TXNIP, TXNRD3, UBA3, UBA52, UBA6, UBE2G1, UBE2K, UBE2Q2, UBE2V1, UBE2V2, UBE2Z, UBE3A, UBE4A, UBFD1, UBR1, UBR3, UBR7,
UFL1, UGP2, UHMK1, UHRF1, UHRF2, UIMC1, UMPS, UNC13C, UNC80, UPF2, UPRT, USF3, USO1, USP11, USP16, USP22, USP32, USP33, USP37, USP38, USP47, USP53, USP6, USP6NL, USP9Y,
UTP20, UTP25, UTRN, VASP, VBP1, VCAN, VDAC3, VIRMA, VRK1, VWF, WASF1, WDFY3, WDR20, WDR41, WDR5B, WDR81, WRN, WSB1, WTAP, WWC2, XAB2, XPNPEP1, XPO7, XPOT, XPR1,
YAF2, YIPF5, YLPM1, YPEL5, YRDC, YTHDC1, YTHDC2, YTHDF3, YWHAB, YWHAG, YWHAH, YY1, ZBTB18, ZBTB2, ZBTB44, ZBTB48, ZBTB5, ZBTB9, ZC3H14, ZC3H4, ZCCHC14, ZCCHC8, ZDBF2, ZDHHC17, ZDHHC21,
ZFAND5, ZFC3H1, ZFHX3, ZFX, ZFYVE9, ZHX1, ZMYM1, ZMYM5, ZMYND11, ZMYND19, ZNF12, ZNF121, ZNF207, ZNF24, ZNF267, ZNF384, ZNF385D, ZNF407, ZNF462, ZNF558, ZNF592, ZNF644, ZNF654, ZNF655, ZNF770,
ZNF790, ZNF805, ZNF827, ZNF891, ZZEF1

Targets supported by HITS-CLIP, Luciferase Reporter Assay (1):
- CTBP2 (C-terminal binding protein 2)

Targets supported by HITS-CLIP, Luciferase Reporter Assay, PAR-CLIP (2):
ACVR2B, CLOCK

Targets supported by HITS-CLIP, Luciferase Reporter Assay, PAR-CLIP, Western Blot (1):
- BRD3 (bromodomain containing 3)

Targets supported by HITS-CLIP, Luciferase Reporter Assay, PAR-CLIP, Western Blot, qCLASH (1):
CDC25B

Targets supported by HITS-CLIP, Luciferase Reporter Assay, Western Blot (2):
CDC25A, UBAP1

Targets supported by HITS-CLIP, Luciferase Reporter Assay, Western Blot, qCLASH (1):
PTEN

Targets supported by HITS-CLIP, PAR-CLIP (123):
ADNP ARFGEF3 ASH1L ATP5MC3 BHLHE40 BRD1 BRD4 BTG1 CACNA1A CAMSAP2 CANX CBX1 CENPF CLTC CREM CRIM1 DDOST DDR1 DHX37 DLC1 DOLK DOLPP1 DUSP3 DYNC1H1 DYNLL2
EIF3I ELOVL6 ENTPD7 FBRSL1 FBXW2 FCF1 FHIP2A FNDC3B FNIP1 FNIP2 FOXJ3 GIGYF1 GLCCI1 GNPTG GRB2 GRHL2 GRK2 GTF3C2 HECTD1 HIPK1 HIPK2 HNRNPF HSP90AB1 INO80D IPO5
KCTD20 KCTD3 KDM3A KEAP1 KMT2B KMT2D LRP12 LSM14A MAP7D1 MCM3 MED1 MRTFB MSL2 MTCH1 MYH9 NAA60 NAP1L1 NFAT5 NRP1 NUDT21 OAZ2 ODC1 ORMDL1 OSGIN2 PCM1
PDE12 PEDS1-UBE2V1 PHLPP2 PLAG1 PLAGL2 PNISR PPT2 PUM2 RAB5B RAB8B RAC1 RBM23 RICTOR SAR1A SELENOI SELENOT SENP6 SERF2 SF3B1 SH3GLB1 SIAH1 SLC19A2 SLC25A44 SLC30A1 SLC38A1
SMCHD1 SMG7 SOCS5 SON SRRT SRSF2 STK3 SUMF2 TAF5L TCF12 TMEM170B TOX4 TSPAN5 TTC3 VCP ZBTB20 ZBTB34 ZNF148 ZNF503 ZNF518B ZNF609 ZNF618 ZYG11B

Targets supported by HITS-CLIP, PAR-CLIP, qCLASH (27):
- WNK1 (WNK lysine deficient protein kinase 1)
- ANP32E (acidic nuclear phosphoprotein 32 family member E)
- DSG2 (desmoglein 2)
- C6orf62 (chromosome 6 open reading frame 62)
- PABPC4 (poly(A) binding protein cytoplasmic 4)
- DUSP6 (dual specificity phosphatase 6)
- TOMM20 (translocase of outer mitochondrial membrane 20)
- TCERG1 (transcription elongation regulator 1)
- GNA13 (G protein subunit alpha 13)
- DCP2 (decapping mRNA 2)
- PCF11 (PCF11 cleavage and polyadenylation factor subunit)
- ERO1A (endoplasmic reticulum oxidoreductase 1 alpha)
- SAMD8 (sterile alpha motif domain containing 8)
- VAPA (VAMP associated protein A)
- ZFR (zinc finger RNA binding protein)
- LAMTOR3 (late endosomal/lysosomal adaptor, MAPK and MTOR activator 3)
- KMT2A (lysine methyltransferase 2A)
- TASOR (transcription activation suppressor)
- LOC128125822 (uncharacterized LOC128125822)
- CCNT2 (cyclin T2)
- ADAM10 (ADAM metallopeptidase domain 10)
- PTPN12 (protein tyrosine phosphatase non-receptor type 12)
- AKAP9 (A-kinase anchoring protein 9)
- DMWD (DM1 locus, WD repeat containing)
- POLR1E (RNA polymerase I subunit E)
- KLF6 (KLF transcription factor 6)
- SLC20A1 (solute carrier family 20 member 1)

Targets supported by HITS-CLIP, Western Blot, qCLASH (1):
- CCND1 (cyclin D1)

Targets supported by HITS-CLIP, qCLASH (117):
- AP3S1 (adaptor related protein complex 3 subunit sigma 1)
- ASB13 (ankyrin repeat and SOCS box containing 13)
- ASXL1 (ASXL transcriptional regulator 1)
- CBX6 (chromobox 6)
- CCDC6 (coiled-coil domain containing 6)
- CD47 (CD47 molecule)
- CDC50B (cell division cycle 50 P4-ATPase accessory subunit B)
- CDKN3 (cyclin dependent kinase inhibitor 3)
- CERS6 (ceramide synthase 6)
- CHD2 (chromodomain helicase DNA binding protein 2)
- CNIH1 (cornichon family member 1)
- CPD (carboxypeptidase D)
- CPSF6 (cleavage and polyadenylation specific factor 6)
- CRIPT (CXXC repeat containing interactor of PDZ3 domain)
- CSNK1A1 (casein kinase 1 alpha 1)
- DDIT4L (DNA damage inducible transcript 4 like)
- DESI2 (desumoylating isopeptidase 2)
- DIS3 (DIS3 exosome endoribonuclease and 3'-5' exoribonuclease)
- DPY19L1 (dpy-19 like C-mannosyltransferase 1)
- EP300 (EP300 lysine acetyltransferase)
- EPRS1 (glutamyl-prolyl-tRNA synthetase 1)
- F3 (coagulation factor III, tissue factor)
- FBXO7 (F-box protein 7)
- FBXW11 (F-box and WD repeat domain containing 11)
- FOSB (FosB proto-oncogene, AP-1 transcription factor subunit)
- FOXC1 (forkhead box C1)
- FUS (FUS DNA/RNA binding protein)
- GAN (gigaxonin)
- GATA6 (GATA binding protein 6)
- GGA2 (golgi associated, gamma adaptin ear containing, ARF binding protein 2)
- H1-0 (H1.0 linker histone)
- HS2ST1 (heparan sulfate 2-O-sulfotransferase 1)
- IBA57 (iron-sulfur cluster assembly factor IBA57)
- INTS8 (integrator complex subunit 8)
- IPO7 (importin 7)
- IREB2 (iron responsive element binding protein 2)
- IRF2BP2 (interferon regulatory factor 2 binding protein 2)
- IRS1 (insulin receptor substrate 1)
- IRS2 (insulin receptor substrate 2)
- JAG1 (jagged canonical Notch ligand 1)
- JKAMP (JNK1/MAPK8 associated membrane protein)
- KDM3B (lysine demethylase 3B)
- KIF3A (kinesin family member 3A)
- KLF10 (KLF transcription factor 10)
- KLHDC10 (kelch domain containing 10)
- LGR4 (leucine rich repeat containing G protein-coupled receptor 4)
- MACF1 (microtubule actin crosslinking factor 1)
- MAP2K4 (mitogen-activated protein kinase kinase 4)
- MARCHF6 (membrane associated ring-CH-type finger 6)
- MAT2A (methionine adenosyltransferase 2A)
- MDM2 (MDM2 proto-oncogene)
- MED13 (mediator complex subunit 13)
- MED31 (mediator complex subunit 31)
- MITF (melanocyte inducing transcription factor)
- MRPS35 (mitochondrial ribosomal protein S35)
- MTPN (myotrophin)
- NCBP2 (nuclear cap binding protein subunit 2)
- NCKAP1 (NCK associated protein 1)
- NDUFAF5 (NADH:ubiquinone oxidoreductase complex assembly factor 5)
- NOMO2 (NODAL modulator 2)
- NUP153 (nucleoporin 153)
- OGFOD1 (2-oxoglutarate and iron dependent oxygenase domain containing 1)
- OSTF1 (osteoclast stimulating factor 1)
- PANK3 (pantothenate kinase 3)
- PAPOLA (poly(A) polymerase alpha)
- PDHA1 (pyruvate dehydrogenase E1 subunit alpha 1)
- PERP (p53 apoptosis effector related to PMP22)
- PIP5K1A (phosphatidylinositol-4-phosphate 5-kinase type 1 alpha)
- PKDCC (protein kinase domain containing, cytoplasmic)
- PRDX6 (peroxiredoxin 6)
- PRKACB (protein kinase cAMP-activated catalytic subunit beta)
- PRKCE (protein kinase C epsilon)
- PTPRG (protein tyrosine phosphatase receptor type G)
- PURA (purine rich element binding protein A)
- RANBP6 (RAN binding protein 6)
- RAPGEF2 (Rap guanine nucleotide exchange factor 2)
- RAPGEF5 (Rap guanine nucleotide exchange factor 5)
- RGMB (repulsive guidance molecule BMP co-receptor b)
- RHOB (ras homolog family member B)
- RNF139 (ring finger protein 139)
- RPS29 (ribosomal protein S29)
- SCD (stearoyl-CoA desaturase)
- SEC24A (SEC24 homolog A, COPII component)
- SECISBP2 (SECIS binding protein 2)
- SEL1L (SEL1L adaptor subunit of SYVN1 ubiquitin ligase)
- SFT2D2 (SFT2 domain containing 2)
- SIK2 (salt inducible kinase 2)
- SKI (SKI proto-oncogene)
- SLC35F5 (solute carrier family 35 member F5)
- SLC71A1 (solute carrier family 71 member 1)
- SMC5 (structural maintenance of chromosomes 5)
- SNRPD1 (small nuclear ribonucleoprotein D1 polypeptide)
- SOCS7 (suppressor of cytokine signaling 7)
- SP1 (Sp1 transcription factor)
- SRP72 (signal recognition particle 72)
- STIMATE (STIM activating enhancer)
- STRN (striatin)
- TBC1D9 (TBC1 domain family member 9)
- TET3 (tet methylcytosine dioxygenase 3)
- TM9SF2 (transmembrane 9 superfamily member 2)
- TMED9 (transmembrane p24 trafficking protein 9)
- TMEM41B (transmembrane protein 41B)
- TNKS2 (tankyrase 2)
- TNPO3 (transportin 3)
- TRAM2 (translocation associated membrane protein 2)
- TSC22D2 (TSC22 domain family member 2)
- TXLNA (taxilin alpha)
- USP7 (ubiquitin specific peptidase 7)
- VKORC1L1 (vitamin K epoxide reductase complex subunit 1L1)
- VPS13C (vacuolar protein sorting 13 homolog C)
- WDR1 (WD repeat domain 1)
- WDR43 (WD repeat domain 43)
- WDR77 (WD repeat domain 77)
- YAP1 (Yes1 associated transcriptional regulator)
- YTHDF2 (YTH N6-methyladenosine RNA binding protein F2)
- ZCCHC3 (zinc finger CCHC-type containing 3)
- ZNF281 (zinc finger protein 281)

Targets supported by Immunohistochemistry, Luciferase Reporter Assay, Western Blot, qPCR (1):
MAP4K4

Targets supported by Luciferase Reporter Assay (5):
CXCL2 EDN1 ELMO2 ERBIN ZEB1

Targets supported by Luciferase Reporter Assay, PAR-CLIP (1):
WWTR1

Targets supported by Luciferase Reporter Assay, TRAP (1):
ZEB2

Targets supported by Luciferase Reporter Assay, qPCR (1):
VEGFA

Targets supported by PAR-CLIP (238):
CDK1, CYTIP, AKAP10, H2AZ2, ULK1, PTBP1, FASTKD1, MFHAS1, OTUD3, KPNB1, CALM2, TACO1, CDK4, DHCR24, DNAJA2, CLPTM1, BTN2A1, PPM1A, MEGF8, CELSR1, BAZ2A, IRF4, PPP1R15A, RAB18, KMT2C,
HYCC1, AFF4, HACE1, RNF38, ABHD4, ATG12, ZNF202, PCDHA9, JAGN1, PRPF8, SLC39A6, CSNK1D, ATP13A3, TNRC6A, SLC39A7, BCL11A, VCL, NUCB1, PSMC5, TMED2, KLHL28, NCK1, STAMBPL1, REEP4, MBD2,
YWHAZ, SBF1, MAT2B, SEC62, ZNF292, ZNFX1, QKI, SLC35F6, NOTCH2, LRP6, EDC4, LARP4B, TUBB4B, BAIAP2L1, CUX1, ABHD13, ACIN1, KLF11, SYT7, IL17C, CCNA2, PHACTR2, GAREM2, ZNF451, GCN1,
HSPA8, PRKACA, SCARB1, PEX1, TXNDC12, ECPAS, TAF9, STIM2, ATP2A2, COMMD9, CHKB, C1orf115, GNB1, RIMS1, SACK1G, RNF168, PCLAF, USP31, ZNHIT3, ITM2B, CTCF, FADS1, DENND2A, WSB2, URB2,
WEE1, ATF4, TET1, SUPT16H, TUBGCP4, UBAP2, NT5C3A, ENSG00000257390, PHF13, RTN4, NUP210, DGCR8, HDGF, GSK3A, EP400, PCDHB6, SHISAL1, SINHCAF, SEC24C, GORAB, HSPA5, SF1, VCPIP1, IGF2, R3HDM4,
DNAJA1, SLC27A1, KHSRP, UBE2D4, PARP15, HOXC13, TSC1, CNOT1, XPO6, NUTF2, GBA2, COX7A2L, ALYREF, FOXK1, POPDC1, SPECC1L, MECP2, SIRT1, SUCLG1, ZNF138, PHF12, NOLC1, ARID2, HMGB2, NUP58,
CBX5, GRINA, PRPF18, TXNL1, DHRS11, PBK, KIFC1, SPSB2, LRRC20, RALY, HNRNPU, MON1B, UFD1, NONO, KIF11, NCOR2, KIF13A, SC5D, MIDEAS, HSBP1, ST3GAL2, POLR2C, NUMB, CPEB2, TFAP2A,
PXN, PACSIN1, CHTF8, MSH2, RACGAP1, CTTN, DCAF7, RAD23B, TMEM167A, GNAI2, EPC1, NHS, SHANK3, ZFP41, AKIRIN1, MYOF, MDM4, NUCLEOLIN, SMC1A, UBN2, SEC14L4, SNIP1, WBP1, STOX2, GLI2,
TTYH3, ENSG00000198211, ADAM15, NME6, ORC6, ACTB, STAG2, MED6, MTMR6, ZNF92, PPP1CC, UEVLD, OGA, SHISA9, SIK1, SHISA5, CLGN, ZDHHC5, UBE2R2, BCL9L, MAPK7, MARCHF5, AFTPH, JUP, DNAJB4,
TMEM52, AP2B1, STX3, INTS5, ATXN7L3, PSMA1, GUCA1B, ADGRL1, PITPNM2, RGP1, AK2, CS, TNFAIP1

Targets supported by PAR-CLIP, qCLASH (11):
AKAP12 CDK6 DSP EEF2 EIF4B HMGA2 KRT10 MOB1A MYC PATL1 POLR3D

Targets supported by Western Blot (4):
- MMP9 (matrix metallopeptidase 9)
- BCL2 (BCL2 apoptosis regulator)
- CCNE2 (cyclin E2)
- MMP2 (matrix metallopeptidase 2)

Targets supported by qCLASH (184):
YBX3, TAF15, EHD1, SPPL3, SPCS3, ZNF692, MVB12B, HBEGF, PABPC1, CTDSP2, PSAP, FTH1, KLF9, PHKB, SLC7A5, HAUS6, KDELR3, LYPLA1, MT-ND5, ATP1B1, CHD1, ICE2, KIAA0586, MCM4, NUDT16L1,
NFIC, CTC1, EIF5, ARRDC4, CYP2R1, APMAP, EREG, MT-CO1, RPL10A, TGFBR2, ATP11B, LAMC1, SSH1, NOP58, MAPKAPK5, RPL23, GALNT12, TRIM28, RNF135, DCTN6, PRAF2, EIF3CL, SDC4, MT-CYB, DSC2,
ARL6IP1, KIF5B, SETD2, UBN1, GARS1, PPP1R2, CD9, DUSP7, SLC7A11, MT-ND3, ERP29, USP14, ISL2, RPRD2, CHD4, UGCG, DHX33, MLEC, ACVR1B, AAK1, RHOBTB3, BCDIN3D, JPH1, GAPDH, TRIB1,
GOT1, LONRF1, BAG2, DHRS3, MARCKS, BTG2, LNPEP, NEDD4, LRPPRC, DTL, MT-ND4, CMTM7, XYLT1, GNAI3, DDIT4, ITPRID2, ENSG00000258864, ITPRIPL2, KDELR1, AXL, MAP7, CYP3A5, EIF4EBP1, MT-ATP6, VMA21,
ARRDC3, BZW1, RNF11, MT-CO2, MTHFD1, ARCN1, TNFRSF10B, PDCD11, IER3IP1, SLC30A7, NUDT4, PDCD7, STRADB, ZMPSTE24, BBS10, MYB, SLC6A8, FOSL1, DNAJB14, HNRNPA1, ZFP36L1, H4C5, ZFP36L2, NOX1, HSP90B1,
LAMA5, MT-ND4L, RPS3A, RPL13A, U2AF1, ZRANB2, RECK, RPL23A, MT-ND2, BPNT2, SDHC, MAP3K6, CLPX, TMEM245, TUBA1B, FECH, YWHAQ, ANGEL1, KRT80, RPL31, RIC8A, EIF3B, AP2S1, UBE3C, SART3,
RNF113A, LRRK1, KITLG, RNF138, ZNF354B, HMGN2, NUP160, ZNF236, PBX2, TNFRSF10D, COLGALT1, EGR1, RPS18, SPAST, SRM, MT-ND1, CDS2, MT-CO3, MRPL50, DNAJC8, SERBP1, RBM38, LAPTM4B, ABCC2, AGO2,
EIF3L, NAA30, ZFP36, PGD, EPG5, SH3BGRL3, HERPUD1, CYP4V2, QSOX2
